GO term: stem cell differentiation
Species: Sus scrofa
Database: Gene Ontology annotations
Description: The process in which a relatively unspecialized cell acquires specialized features of a stem cell. A stem cell is a cell that retains the ability to divide and proliferate throughout life to provide progenitor cells that can differentiate into specialized cells.
Identifier: GO:0048863
Parent terms: is a cell differentiation
Child terms with annotated genes: cardioblast differentiation (7); neural crest cell differentiation (34); stem cell development (31); stem cell fate commitment (4); hematopoietic stem cell differentiation (6); mesenchymal stem cell differentiation (1)
Aspect: biological process
Evidence codes: IBA biological aspect of ancestor; IEA electronic annotation; ISS sequence or structural similarity

Genes annotated directly (3):
- KIT (KIT proto-oncogene, receptor tyrosine kinase): involved in, ISS
- NELFB (negative elongation factor complex member B): involved in, IBA; IEA
- SOX10 (SRY-box transcription factor 10): involved in, ISS

Genes annotated directly: involved in, IEA (20):
DLL4, DNMT3L, ELL3, EPOP, ESR1, FOXO4, GPM6A, HMGA2, JARID2, MTF2, OSR1, PHF19, PHF5A, PSMD11, PUM1, SETD2, SETD6, SMAD5, SOX21, ZNF281

Further genes annotated to more specific terms (50):
- BATF (basic leucine zipper ATF-like transcription factor)
- CDC42 (cell division cycle 42)
- CDH2 (cadherin 2)
- CORO1C (coronin 1C)
- CTNNB1 (catenin beta 1)
- ECE2 (endothelin converting enzyme 2)
- EDN1 (endothelin 1)
- EDNRA (endothelin receptor type A)
- ERBB4 (erb-b2 receptor tyrosine kinase 4)
- F1RTW1
- FN1 (fibronectin 1)
- FRZB (frizzled related protein)
- GFAP (glial fibrillary acidic protein)
- GREM1 (gremlin 1, DAN family BMP antagonist)
- GSC (goosecoid homeobox)
- HAND2 (heart and neural crest derivatives expressed 2)
- HOXB4 (homeobox B4)
- HTR2B (5-hydroxytryptamine receptor 2B)
- JAG1 (jagged canonical Notch ligand 1)
- KBTBD8 (kelch repeat and BTB domain containing 8)
- KLHL12 (kelch like family member 12)
- LRP6 (LDL receptor related protein 6)
- MEF2C (myocyte enhancer factor 2C)
- MLLT3 (MLLT3 super elongation complex subunit)
- MYOCD (myocardin)
- NOLC1 (nucleolar and coiled-body phosphoprotein 1)
- NOTCH1 (notch receptor 1)
- NRP1 (neuropilin 1)
- NRP2 (neuropilin 2)
- OTUD5 (OTU deubiquitinase 5)
- PHACTR4 (phosphatase and actin regulator 4)
- PHOX2B (paired like homeobox 2B)
- PITX2 (paired like homeodomain 2)
- PTPRC (protein tyrosine phosphatase receptor type C)
- RADIL (Rap associating with DIL domain)
- SEMA3A (semaphorin 3A)
- SEMA3C (semaphorin 3C)
- SEMA3D (semaphorin 3D)
- SEMA3F (semaphorin 3F)
- SFRP1 (secreted frizzled related protein 1)
- SHH (sonic hedgehog signaling molecule)
- SNAI2 (snail family transcriptional repressor 2)
- SOX8 (SRY-box transcription factor 8)
- SOX9 (SRY-box transcription factor 9)
- SP7 (Sp7 transcription factor)
- SRF (serum response factor)
- TCOF1 (treacle ribosome biogenesis factor 1)
- TGFB2 (transforming growth factor beta 2)
- UFL1 (UFM1 specific ligase 1)
- WNT7A (Wnt family member 7A)
